Disease: hereditary spastic paraplegia 12
Species: Xenopus tropicalis
Database: Alliance of Genome Resources disease annotations
Description: A hereditary spastic paraplegia that has material basis in mutation in the RTN2 gene on chromosome 19q13.
Identifier: DOID:0110765
Synonyms: autosomal dominant spastic paraplegia 12; autosomal dominant spastic paraplegia type 12; RTN2-RELATED CONDITION; SPG12
Parent terms: is a autosomal dominant disease; is a hereditary spastic paraplegia
Evidence codes: IEA electronic annotation

Associated genes (3):
- rtn4 (reticulon 4): implicated via orthology, IEA based on Rtnl1 (Dme)
- rtn3 (reticulon 3): implicated via orthology, IEA based on Rtnl1 (Dme)
- rtn2 (reticulon 2): implicated via orthology, IEA based on RTN2 (Hsa)
